Structure: anterior neural plate
Species: Danio rerio
Database: Alliance of Genome Resources curated wild-type expression
Description: Rostral portion of the neural plate.  Develops into the anterior neural keel.
Identifier: ZFA:0007016
Parent terms: is a anatomical entity; is a portion of tissue; part of neural plate
Child terms with annotated genes: forebrain neural plate (26); midbrain neural plate (11)
Aspect: zebrafish anatomy

Genes expressed here (31):
- alcamb (activated leukocyte cell adhesion molecule b): (Gastrula:Bud, RNA in situ) PMID:20005219
- cdh2 (cadherin 2, type 1, N-cadherin (neuronal)): (Gastrula:90%-epiboly, immunohistochemistry) PMID:17996054
- cxcr4a (C-X-C motif chemokine receptor 4a): (Gastrula:75%-epiboly, RNA in situ) PMID:23079599; (Gastrula:90%-epiboly, RNA in situ) PMID:23079599
- cyp26a1 (cytochrome P450 family 26 subfamily A member 1): (Gastrula:Shield, RNA in situ) PMID:16890217; (Gastrula:Bud, RNA in situ) PMID:16890217; 5 more
- dact2 (dishevelled binding antagonist of beta catenin 2): (Gastrula:Bud, RNA in situ) PMID:39570288
- dhfr (dihydrofolate reductase): (Gastrula:Bud, RNA in situ) PMID:28350247
- dlx3b (distal-less homeobox 3b): (Gastrula:Bud, RNA in situ) PMID:12676324; (Gastrula:Bud, RNA in situ) PMID:12906787; 5 more
- ebf2 (EBF transcription factor 2): (Gastrula:75%-epiboly, RNA in situ) PMID:9784615
- fgfr2 (fibroblast growth factor receptor 2): (Gastrula:Bud, RNA in situ) PMID:14516681
- foxg1b (forkhead box G1b): (Gastrula:Bud, RNA in situ) PMID:19379839
- gli1 (GLI family zinc finger 1): (Gastrula:90%-epiboly, RNA in situ) PMID:12620981; (Gastrula:75%-epiboly, RNA in situ) PMID:12620981
- gli2a (GLI family zinc finger 2a): (Gastrula:Bud, RNA in situ) PMID:10049354
- grhl2b (grainyhead like transcription factor 2b): (Gastrula:Bud, RNA in situ) PMID:22223680
- hesx1 (HESX homeobox 1): (Gastrula:Bud, RNA in situ) PMID:9373136; (Gastrula:75%-epiboly, RNA in situ) PMID:9373136; 3 more
- large2 (LARGE xylosyl- and glucuronyltransferase 2): (Gastrula:90%-epiboly, RNA in situ) PMID:18632251
- nr2f5 (nuclear receptor subfamily 2, group F, member 5): (Gastrula:Bud, RNA in situ) PMID:22836912
- otx2b (orthodenticle homeobox 2b): (Gastrula:Bud, RNA in situ) PMID:19759899; (Gastrula:Bud, RNA in situ) PMID:19797250; 6 more
- pax6a (paired box 6a): (Gastrula:Bud, RNA in situ) PMID:19759899
- pax6b (paired box 6b): (Gastrula:90%-epiboly, RNA in situ) PMID:9831649; (Gastrula:Bud, RNA in situ) PMID:9831649
- pcna (proliferating cell nuclear antigen): (Gastrula:Bud, RNA in situ) PMID:26056731; (Gastrula:Bud, RNA in situ) PMID:26663717
- prdm14 (PR domain containing 14): (Gastrula:Bud, RNA in situ) PMID:23136389
- rax (retina and anterior neural fold homeobox): (Gastrula:75%-epiboly, RNA in situ) PMID:26663717; (Gastrula:75%-epiboly, RNA in situ) PMID:23079599; 6 more
- sfrp1a (secreted frizzled-related protein 1a): (Gastrula:90%-epiboly, RNA in situ) PMID:38378191
- sfrp5 (secreted frizzled-related protein 5): (Gastrula:Bud, RNA in situ) PMID:23638093; (Gastrula:75%-epiboly, RNA in situ) PMID:23638093
- six3a (SIX homeobox 3a): (Gastrula:Bud, RNA in situ) PMID:17522161
- six3b (SIX homeobox 3b): (Gastrula:90%-epiboly, RNA in situ) PMID:38378191
- sox2 (SRY-box transcription factor 2): (Gastrula:90%-epiboly, RNA in situ) PMID:19111617; (Gastrula:Bud, RNA in situ) PMID:21185279; 3 more
- tenm4 (teneurin transmembrane protein 4): (Gastrula:Bud, RNA in situ) PMID:10495292
- zdhhc16a (zDHHC palmitoyltransferase 16a): (Gastrula:Bud, RNA in situ) PMID:26663717
- zic1 (zic family member 1 (odd-paired homolog, Drosophila)): (Gastrula:90%-epiboly, RNA in situ) PMID:38378191
- zic2a (zic family member 2 (odd-paired homolog, Drosophila), a): (Gastrula:90%-epiboly, RNA in situ) PMID:23665173; (Gastrula:Bud, RNA in situ) PMID:18358464

Further genes annotated to more specific terms (19):
arxa, auts2b, barhl2, dbx1a, emx1, emx3, epha4a, foxd5, neurod1, nkx2.4b, olig2, otx1, pax2a, pou3f1, st8sia1, tcf7l2, tgif1, tlc, zic3
